Organism: Homo sapiens
Source: Enrichr library Rare Diseases AutoRIF Gene Lists
Set type: genes associated with a disease
Resource: https://amp.pharm.mssm.edu/geneshot/

Genes (104):
ABO, ACADVL, ACE, AFP, AHI1, ANG, APOE, APTX, AQP4, ARC, ATM, BAD, BCR, C2, C3, C9orf72, CACNA1A, CASK, CASP3, CAV2, CBS, CD4, CEP290, CHD7, CHIA,
CHN1, CIC, CIT, CNP, COIL, CRP, CXCL13, DAO, ERG, FAS, FRMD7, FUS, GAN, GCA, GFAP, GPR143, GRN, GSC, HOXA1, HP, HRC, INS, KIF21A, KIT, KY,
LRRK2, MAG, MAK, MAL, MAPT, MARCO, MOBP, MSC, MTM1, MUSK, MYH2, NF1, NF2, NMS, NPC1, NSF, NUCLEOLIN, OMG, OPA1, PAX6, PHOX2A, POLE, POLG, POLG2, POMC,
PRKN, RD3, REN, RET, RHO, ROBO3, RPE, RRM2B, RYR1, RYR2, RYR3, SAG, SALL4, SETX, SLC25A4, SLC9A6, SNCA, SRI, SRM, TARDBP, TNF, TNFSF13B, TST, TTPA, TUBB3,
TWNK, UBC, VCP, VIP

Set: Ocular motility disorders
